Organism: Mus musculus
Source: singleCellBase
Tissue: Large intestine

Markers, PMID 30283141 (2):
- Chga (chromogranin A)
- Chgb (chromogranin B)

Cell type: Chromaffin cells, Large intestine
Papers: Single-cell transcriptomics of 20 Mouse organs creates a Tabula Muris
